Organism: Homo sapiens
Source: miEAA, NPInter mature

microRNAs (4):
- hsa-miR-140-3p
- hsa-miR-106a-3p
- hsa-miR-190b-5p
- hsa-miR-190a-5p

microRNA set: AC078883.3
